GO term: L-serine metabolic process
Species: Bos taurus
Database: Gene Ontology annotations
Description: The chemical reactions and pathways involving L-serine, the L-enantiomer of serine, i.e. (2S)-2-amino-3-hydroxypropanoic acid.
Identifier: GO:0006563
Synonyms: L-serine metabolism
Parent terms: is a proteinogenic amino acid metabolic process
Child terms with annotated genes: L-serine biosynthetic process (3); L-serine catabolic process (2)
Aspect: biological process
Evidence codes: IEA electronic annotation; ISS sequence or structural similarity

Genes annotated directly (5):
- SHMT1 (serine hydroxymethyltransferase 1): involved in, ISS
- CBS (cystathionine beta-synthase): involved in, IEA
- SRR (serine racemase): involved in, IEA
- PSPH (phosphoserine phosphatase): involved in, IEA; ISS
- SHMT2 (serine hydroxymethyltransferase 2): involved in, IEA; ISS

Further genes annotated to more specific terms (3):
- PHGDH (phosphoglycerate dehydrogenase)
- PSAT1 (phosphoserine aminotransferase 1)
- SDS (serine dehydratase)
